Disease: arginase deficiency
Species: Homo sapiens
Database: GenCC gene-disease validity submissions
Identifier: MONDO:0008814

Genes (1):
- ARG1 (arginase 1): definitive (autosomal recessive, Ambry Genetics); definitive (autosomal recessive, ClinGen) PMID:1463019 PMID:1598908; strong (autosomal recessive, Labcorp Genetics (formerly Invitae)) PMID:7649538 PMID:12052859; definitive (autosomal recessive, Myriad Women's Health); 3 more
